ZNF778 (zinc finger protein 778)
Homo sapiens, ChEA3 tissue library, hematopoietic

Content: genes co-expressed with the factor in samples of this tissue

Co-expressed genes (300):
RP11-817O13.1, ZNF154, ZNF233, SUMO1P4, RP11-804F13.2, ZNF496, RP11-274M17.2, AC024082.4, RGPD5, VN1R8P, RPS29P20, NUTF2P6, BTBD18, RP11-475I24.9, RFTN2, PPP2R2D, OMA1, CCDC27, TRIM68, HUS1, TNFRSF10D, SLC38A4, RP11-197P3.1, MOGAT3, PIGR,
BTF3L4P3, SH2D3A, NPFFR1, LINC00674, WWP1, ONECUT3, MIR9-1HG, RP1-34L19.1, FUT2, ZNF969P, AC016712.1, HAMP, CHST6, SLC29A4, ZNF483, SSTR2, PCDHB1, PDE4C, CCDC30, ZNF843, FGFR2, GTF2IRD1, RP11-691N7.6, DRAXIN, TBXA2R,
MAS1, STMND1, TCF23, KCNN1, GGT6, TSPAN10, ASB18, TFAP4, CHST5, CYP1A2, ERN2, ANKS4B, MYO15A, MARVELD3, PCDHA5, PLA2G4C, CCDC38, SLC1A6, BMPR1A, CFAP74, DRC5, MOBP, KLF2P4, AC009963.6, RP5-961K14.2,
PLPP2, CFAP221, RGPD6, CA6, ZNF774, ADAM29, INGX, HAP1, CPT1C, FBXO48, CMB9-22P13.1, KCNG4, MOCS3, ZNF382, PCDHB11, SOX13, CAMK2B, CA5A, RSPH10B2, RAET1G, WNT9B, CCDC142, BNIP3P28, CATSPERG, KCNJ6,
SYP, TAT, YIPF4, DRC3, PROSER3, IQANK1, SPMIP5, MRPS17P1, TLCD2, HOMER2, SYNPO2L, VSTM4, USHBP1, RP11-229P13.2, CCR4, GDAP1, ATP6V0D2, KLHL26, CHRM3, SCAMP4, TTC16, P2RX5-TAX1BP3, CNDP1, TACC2, FARP1,
PKD1L2, ZBTB8B, TMEM130, POU2F3, KCNK3, DNAL1, HCN1, LGI1, NLRP11, ZNF527, TYRO3, TSLIG3C, PRKN, SEC14L6, ATCAY, RP11-382D8.5, LRRC74BNL, IYD, GRM4, DACT3, MYH7B, SLC24A2, OPA3, CCDC198, SCN3B,
PRSS27, BDH1, FABP7, PRELP, ZNF839, SPIRE2, SLC51A, TRPV3, RP11-44F14.1, SLC28A2, OTUD7B, FAM151B, RP11-15G8.1, ZNF793, EML1, RP11-597G23.1, SIM2, SLC7A14, C2orf92, RIMS2, ARHGEF4, RP11-209M4.1, HMGB1P39, OR51E2, CATSPER2P1,
PRR19, DUOX1, AKR1B10, SLITRK2, PRR27, STRA6, ACBD7, DENND2A, CA14, AS3MT, PGBD5, RBM20, ADAMTS4, NLRP8, CIMIP5, TSLIG1, Z97634.3, ALDH8A1, CACNA1A, RP1-296G17.3, PCYT1B, GSDMB, UGT1A1, HSPA4L, LRRC74B,
CTRC, YWHAQP5, SHE, GREB1, CX3CL1, RPGRIP1, AC073065.3, RP11-473P24.2, SMIM11B, AC012454.4, GJC1, FAM180B, SPAAR, C3orf70, DISP2, GHR, TTLL9, FER1L4, SULT2A1, TMPRSS4, DSG3, HCAR1, SLC47A1, POPDC1, ZSCAN4,
HMGB1P8, RPLP0P2, RSPH10B, A1BG, PROM2, RPL30P3, HOGA1, RERG, F2RL3, HES2, NR1I3, FITM2, DMWD, TRIML2, SAMD5, THAP10, MORN3, LMBR1L, GALNT9, DNAJC7, MTHFD2P1, GLB1L3, PRXL2A, TRIM72, SNTG1,
RNF207, AL353898.1, CHDH, MYCBPAP, GRAMD2A, HTR1D, CCDC62, ABR, BCAS4, ANKS1B, CA13, DNAH7, CEP89, RP11-307A17.2, RP11-163E9.1, PTMAP4, CYP4F8, GABRG3, PSPN, PLXNA3, MISO1, MAPT, ZNF713, COLEC12, C5AR2,
ZG16, KSR2, ABCB5, TRIM73, HMCN2, ZNF90P3, RP11-2I17.1, SLC16A10, RP13-130D24.1, PCDHB13, FER1L5, TNIP3, PTGIR, PDP2, FBXO27, AC074019.2, SCIN, GTF2IRD2, KCNH6, ASGR1, ANKRD62, PLCD4, HINFP, PGBD4, RBM22P2
